# Congenital cornea plana ORPHA:53691

Organism: Homo sapiens
Source: Enrichr library Orphanet Augmented 2021
Set type: genes associated with a disease
Resource: http://www.orphadata.org/

Genes (101):
ABI3BP, ACTA2, ADGRL4, AGTR2, ANGPTL5, ASPN, BGN, BOC, C1QTNF7, C1S, CAPN6, CASP12, CASQ2, CCDC80, CCL21, CCN4, CD248, CD34, CDH11, CILP, COL14A1, COL15A1, COL1A1, COL1A2, COL21A1,
COL3A1, COL6A3, COLEC12, COMP, COX4I2, CPXM2, CXCL12, CXCL14, DCN, DIRC1, DKK2, DPT, EBF2, ECM2, EDNRA, EGFL6, ELN, EPYC, FABP4, FAP, FGF10, FHL5, FIBIN, FMO1, FMO2,
FMOD, FNDC1, FRZB, GLT8D2, GRP, IGF1, ISLR, ITGA8, ITGBL1, KERA, LRRC15, LUM, MEDAG, MEOX2, MFAP4, MFAP5, MGP, MMP27, MXRA5, MXRA5Y, MYH8, MYOC, OGN, OLFML1, OLFML2B,
OMD, OR51E1, PDGFRA, PDZRN4, PODN, POSTN, PRELP, PRRX1, REM1, RERGL, RSPO1, RSPO3, SCARA5, SFRP2, SFRP4, SGCD, SMOC2, SULF1, SVEP1, SYNPO2, TMEM100, TNMD, TNN, VCAM1, VIT,
WNT2
